Organism: Homo sapiens
Source: Harmonizome dataset DISEASES Text-mining Gene-Disease Association Evidence Scores
Set type: disease
Association: gene-disease associations from automated text-mining of biomedical literature
Measurement: association by text-mining

Genes (31):
AFP, SP3, TNFRSF8, UPK3A, SFN, HPX, RUNX3, KRT7, HLA-G, CSH1, GPC3, CSH2, TIA1, SP1, APC, ALB, PIDD1, AHSG, TP53, TF, GZMB, LCK, KRT20, FASLG, HP,
HPR, MDM2, TTR, APOA1, CD44, B2M

Gene list: testicular non-seminomatous germ cell cancer
